GeDiPNet 2023
Organism: Homo sapiens
Source: Enrichr
Each entry lists genes associated with a disease.

EVC, DYNC2LI1, CRMP1, GLI1, EVC2 (Ellis-Van Creveld Syndrome)
LMNA, FHL1, SYNE1, EMD, TMEM43, ESR2, SYNE2 (Emery-Dreifuss Muscular Dystrophy)
LMNA, FHL1, SYNE1, EMD, TMEM43, MYH7, SYNE2 (Emery-Dreifuss Muscular Dystrophy, X-Linked)
COL2A1, IDH1, TCOF1, IDH2, POLR1C, POLR1D, PTPN11, PTH1R (Enchondromatosis)
MSR1, DSP, ASCC1, JUP, PLA2G4A, CTHRC1 (Ulcer Of Esophagus)
NUTM2B, SUZ12, NUTM2A, YWHAE, JAZF1, SMARCA4 (Endometrial Stromal Sarcoma)
NOTCH2, PON1, SMO, HEY1, PTCH1, EWSR1, HES1, PMS2 (Ependymoblastoma)
KRT5, DST, ITGB4, ITGA3, KRT14, EXPH5, PLEC (Epidermolysis Bullosa Simplex)
BAP1, CYSLTR2, GNA11, GNAQ, SF3B1 (Iris Melanoma)
SOX2, DDRGK1, SIX6, INPP5E, FLNB (Hypoplasia Of Spine)
PSTPIP2, TNF, CDKAL1, TP53, MDM2 (Synovitis, Acne, Pustulosis, Hyperostosis, And Osteitis (SAPHO) Syndrome)
NR5A1, WT1, MAP3K1, CBX2, DMRT1, SRY, SOX9 (Swyer Syndrome)
DES, LMNA, GJB1, WASHC5, HINT1, DYSF, TRPV4, TTN (Peroneal Muscle Atrophy)
MINPP1, RET, MMP14, FOXE1, MMP2, HABP2 (Nodular Goiter)
COL18A1, LINC02521, SFMBT2, CBFB, PITPNB, SLC19A1, FGFR2 (Oestrogen Receptor Positive Breast Cancer)
PSMB8, XIAP, RPSAP35, BTNL2, NOD2, ADA2, HLA-DRB1 (Erythema Nodosum)
HARS2, LARS2, CLPP, HSD17B4, TWNK, ERAL1 (Perrault Syndrome)
KRT1, GJB3, GJA1, AP1S1, KRT10 (Erythrokeratoderma)
KRT83, GJB3, GJA1, KDSR, GJB4, LORICRIN, TRPM4, SMIM12 (Erythrokeratodermia Variabilis)
MAF, LIM2, MIP, EPHA2, BFSP1 (Cortical Cataract)
COL1A1, COL5A2, COL5A1, IFNG, PTEN, TSC2, TSC1, SLC25A24 (Shagreen Patch)
POMC, ALB, HMOX1, LEPR, SPP1, AGER, CFTR (Pancreatic Diseases)
NR4A3, TAF15, TFG, TCF12, EWSR1 (Extraskeletal Myxoid Chondrosarcoma)
NTRK2, KIAA1549, FGFR1, BRAF, KRAS, SRGAP3, RAF1 (Pilomyxoid Astrocytoma)
NOS3, FSHB, PPP2R3C, ADCY10, NECTIN3, NECTIN2 (Teratozoospermia)
SPAG17, IFT43, IFT52, WDR19, IFT140, IFT122, WDR35 (Cranioectodermal Dysplasia)
DUX4L1, FRG1, SMCHD1, DNMT3B, DUX4 (Facioscapulohumeral Dystrophy)
ADAMTSL2, LMNA, TFAP2B, PTHLH, SOX9, PAX3, L1CAM, TP63 (Congenital Anomaly Of The Hand)
FLCN, RET, NTRK1, CCND2, HPGD, AKT3, KRAS, PIK3R2 (Megalencephaly, Polymicrogyria, Polydactyly, Hydrocephalus Syndrome)
CXCL9, CLEC11A, APOE, SPP1, TNFRSF11B (Internal Carotid Artery Stenosis)
CHM, UBE3B, PRPH2, EPHA2, IMPG1, POU3F4, IMPG2, BEST1 (Choroideremia)
NPM1, HSP90AA1, STAT3, TWIST1, TYK2, ALK (Anaplastic Lymphoma)
FIBP, TRIM8, EYA1, SALL4, SIX1, STRA6 (Malrotation Of Kidney)
RPL5, G6PC3, RPS17, RPL35A, TET2, RPS15A, DIPK1A, RPS14 (Erythroid Hypoplasia)
TOR1A, SGCE, DYT15, DRD2, KCTD17 (Myoclonus-Dystonia Syndrome)
BSG, NR1I2, PARP1, NR1H4, APOE (Fibroatheroma)
PDGFRB, FLNA, CDC73, ANTXR2, GRM1 (Fibroma)
MTAP, NTRK3, COL1A1, FOXC2, NF1, PDGFB, ETV6 (Fibrosarcoma)
CHCHD6, ZIC1, TNFAIP6, DLEU1, RGS13, ALK, TTC39C (Diabetic Maculopathy)
COL4A1, NPRL2, NPRL3, TSC2, TSC1, NUP133, MTOR (Focal Cortical Dysplasia)
